Set: abnormal retroperitoneal fat pad morphology
Species: Mus musculus (genes given as human orthologs)
Database: Harmonizome dataset MPO Gene-Phenotype Associations
Description: any structural anomaly of the encapsulated adipose tissue found on the dorsal side of the peritoneum (Mammalian Phenotype Ontology, MP_0005337)
Link: http://www.informatics.jax.org/searches/Phat.cgi?id=MP:0005337
Set type: phenotype
Association: gene-phenotype associations from phenotyping studies of knockout mice
Measurement: association by various assays depending on phenotype

Genes (30):
- ESRRA (estrogen related receptor alpha)
- NPY6RP (neuropeptide Y receptor Y6, pseudogene)
- SLC30A5 (solute carrier family 30 member 5)
- KDM3A (lysine demethylase 3A)
- CIDEC (cell death inducing DFFA like effector c)
- KLF3 (KLF transcription factor 3)
- ESR1 (estrogen receptor 1)
- GPR12 (G protein-coupled receptor 12)
- BSCL2 (BSCL2 lipid droplet biogenesis associated, seipin)
- GPAM (glycerol-3-phosphate acyltransferase, mitochondrial)
- PLIN1 (perilipin 1)
- NPY1R (neuropeptide Y receptor Y1)
- EIF4EBP1 (eukaryotic translation initiation factor 4E binding protein 1)
- GDF15 (growth differentiation factor 15)
- RCAN2 (regulator of calcineurin 2)
- GNG3 (G protein subunit gamma 3)
- PPARG (peroxisome proliferator activated receptor gamma)
- PLVAP (plasmalemma vesicle associated protein)
- MSTN (myostatin)
- ASIP (agouti signaling protein)
- PRCP (prolylcarboxypeptidase)
- IL1R1 (interleukin 1 receptor type 1)
- NPY5R (neuropeptide Y receptor Y5)
- POMC (proopiomelanocortin)
- LIPA (lipase A, lysosomal acid type)
- NOS3 (nitric oxide synthase 3)
- WRN (WRN RecQ like helicase)
- SLC27A5 (solute carrier family 27 member 5)
- GHR (growth hormone receptor)
- NR1H4 (nuclear receptor subfamily 1 group H member 4)
